VERAPAMIL
Homo sapiens, Probes & Drugs

Targets (86):
- KCNJ11 (potassium inwardly rectifying channel subfamily J member 11): inhibitor
- ADRA2B (adrenoceptor alpha 2B): biochemical pActivity 6.0
- DRD1 (dopamine receptor D1): biochemical pActivity 4.96
- MEN1 (menin 1): biochemical pActivity 4.75
- NALCN (sodium leak channel, non-selective): blocker
- ABCB1A: cellular pActivity 5.0
- CACNA1S (calcium voltage-gated channel subunit alpha1 S): biochemical pActivity 7.07
- CACNA1E (calcium voltage-gated channel subunit alpha1 E): inhibitor
- CYP3A4 (cytochrome P450 family 3 subfamily A member 4): inhibitor; biochemical pActivity 6.22
- HTR2B (5-hydroxytryptamine receptor 2B): biochemical pActivity 7.3; cellular pActivity 6.78
- TPCN2 (two pore segment channel 2): inhibitor; biochemical pActivity 5.0
- CACNG2 (calcium voltage-gated channel auxiliary subunit gamma 2): inhibitor
- CACNG5 (calcium voltage-gated channel auxiliary subunit gamma 5): inhibitor
- PDE4A (phosphodiesterase 4A): biochemical pActivity 4.87
- ADRA2A (adrenoceptor alpha 2A): biochemical pActivity 6.0
- HTR2A (5-hydroxytryptamine receptor 2A): biochemical pActivity 6.47; cellular pActivity 6.36
- NR1I3 (nuclear receptor subfamily 1 group I member 3): biochemical pActivity 4.68
- ABCG2 (ATP binding cassette subfamily G member 2 (JR blood group)): cellular pActivity 5.92
- CACNA1B (calcium voltage-gated channel subunit alpha1 B): inhibitor
- LMNA (lamin A/C): biochemical pActivity 4.45
- SLC22A1 (solute carrier family 22 member 1): cellular pActivity 5.36
- CACNG1 (calcium voltage-gated channel auxiliary subunit gamma 1): inhibitor
- KCNA10 (potassium voltage-gated channel subfamily A member 10): blocker; biochemical pActivity 4.3
- SLC6A4 (solute carrier family 6 member 4): biochemical pActivity 6.15; cellular pActivity 6.76
- SCN2A (sodium voltage-gated channel alpha subunit 2): biochemical pActivity 5.48
- KCNJ6 (potassium inwardly rectifying channel subfamily J member 6): antagonist
- SCN1A (sodium voltage-gated channel alpha subunit 1): biochemical pActivity 5.48
- KCNC2 (potassium voltage-gated channel subfamily C member 2): blocker; biochemical pActivity 4.9
- CYP2C19 (cytochrome P450 family 2 subfamily C member 19): biochemical pActivity 4.66
- TBXA2R (thromboxane A2 receptor): cellular pActivity 4.88
- NPSR1 (neuropeptide S receptor 1): biochemical pActivity 4.9
- HTR2C (5-hydroxytryptamine receptor 2C): biochemical pActivity 5.89; cellular pActivity 6.67
- CYP2C8 (cytochrome P450 family 2 subfamily C member 8): biochemical pActivity 4.76
- CACNG4 (calcium voltage-gated channel auxiliary subunit gamma 4): inhibitor
- CHRM2 (cholinergic receptor muscarinic 2): biochemical pActivity 5.0
- NFO: biochemical pActivity 7.55
- CACNA2D3 (calcium voltage-gated channel auxiliary subunit alpha2delta 3): inhibitor
- SCN5A (sodium voltage-gated channel alpha subunit 5): biochemical pActivity 4.38; cellular pActivity 4.58
- CACNG8 (calcium voltage-gated channel auxiliary subunit gamma 8): inhibitor
- CACNB3 (calcium voltage-gated channel auxiliary subunit beta 3): inhibitor
- CYP2J2 (cytochrome P450 family 2 subfamily J member 2): biochemical pActivity 4.66
- SLCO1B1 (solute carrier organic anion transporter family member 1B1): cellular pActivity 4.28
- CACNA2D4 (calcium voltage-gated channel auxiliary subunit alpha2delta 4): inhibitor
- CACNA2D1 (calcium voltage-gated channel auxiliary subunit alpha2delta 1): inhibitor
- CACNA1A (calcium voltage-gated channel subunit alpha1 A): inhibitor
- CACNB4 (calcium voltage-gated channel auxiliary subunit beta 4): inhibitor
- KCNA3 (potassium voltage-gated channel subfamily A member 3): cellular pActivity 5.1
- HRH2 (histamine receptor H2): biochemical pActivity 5.49; cellular pActivity 5.59
- ABCC1 (ATP binding cassette subfamily C member 1 (ABCC1 blood group)): biochemical pActivity 5.45; cellular pActivity 5.17
- ABCB1B: cellular pActivity 5.7
- CACNG7 (calcium voltage-gated channel auxiliary subunit gamma 7): inhibitor
- ADRA1B (adrenoceptor alpha 1B): biochemical pActivity 6.0
- CACNA1H (calcium voltage-gated channel subunit alpha1 H): inhibitor
- DRD2 (dopamine receptor D2): biochemical pActivity 5.36
- OPRM1 (opioid receptor mu 1): biochemical pActivity 4.94
- KCNA7 (potassium voltage-gated channel subfamily A member 7): blocker; biochemical pActivity 4.8
- TSPO (translocator protein): biochemical pActivity 9.22
- CYP2D6 (cytochrome P450 family 2 subfamily D member 6 (gene/pseudogene)): biochemical pActivity 4.36
- CRT: biochemical pActivity 4.52; cellular pActivity 4.5
- TSHR (thyroid stimulating hormone receptor): biochemical pActivity 5.3
- CACNA1D (calcium voltage-gated channel subunit alpha1 D): biochemical pActivity 7.07
- ADRA2C (adrenoceptor alpha 2C): biochemical pActivity 6.0
- CACNA1C (calcium voltage-gated channel subunit alpha1 C): inhibitor, antagonist; biochemical pActivity 6.82; cellular pActivity 4.62
- GP: cellular pActivity 4.89
- SCN3A (sodium voltage-gated channel alpha subunit 3): biochemical pActivity 5.48
- CACNB2 (calcium voltage-gated channel auxiliary subunit beta 2): inhibitor
- PDE4D (phosphodiesterase 4D): biochemical pActivity 5.13
- KMT2A (lysine methyltransferase 2A): biochemical pActivity 4.75
- CACNG3 (calcium voltage-gated channel auxiliary subunit gamma 3): inhibitor
- HTR1A (5-hydroxytryptamine receptor 1A): biochemical pActivity 5.81; cellular pActivity 5.0
- TPCN1 (two pore segment channel 1): inhibitor; biochemical pActivity 4.64
- PMP22 (peripheral myelin protein 22): biochemical pActivity 4.37
- ADRA1D (adrenoceptor alpha 1D): biochemical pActivity 6.0
- SLC29A4 (solute carrier family 29 member 4): inhibitor; biochemical pActivity 4.73
- DRD3 (dopamine receptor D3): biochemical pActivity 6.54; cellular pActivity 6.96
- RECQL (RecQ like helicase): biochemical pActivity 5.8
- ABCB11 (ATP binding cassette subfamily B member 11): biochemical pActivity 4.51; cellular pActivity 4.1
- CACNA1F (calcium voltage-gated channel subunit alpha1 F): blocker; cellular pActivity 6.7; drug target
- ADRA1A (adrenoceptor alpha 1A): biochemical pActivity 6.0
- KCNH2 (potassium voltage-gated channel subfamily H member 2): inhibitor; biochemical pActivity 6.84; cellular pActivity 6.38
- CACNA2D2 (calcium voltage-gated channel auxiliary subunit alpha2delta 2): inhibitor
- CACNA1I (calcium voltage-gated channel subunit alpha1 I): inhibitor
- ABCB1 (ATP binding cassette subfamily B member 1): blocker, inhibitor; biochemical pActivity 5.71; cellular pActivity 5.84
- CACNG6 (calcium voltage-gated channel auxiliary subunit gamma 6): inhibitor
- CACNA1G (calcium voltage-gated channel subunit alpha1 G): inhibitor
- CACNB1 (calcium voltage-gated channel auxiliary subunit beta 1): inhibitor
